microRNA set: GO0032927 positive regulation of activin receptor signaling pathway
Species: Mus musculus
Database: miEAA, miRWalk GO mature

microRNAs (16):
- mmu-let-7b-5p
- mmu-miR-136-5p
- mmu-miR-145a-5p
- mmu-miR-149-5p
- mmu-miR-17-5p
- mmu-miR-181a-5p
- mmu-miR-19b-3p
- mmu-miR-210-3p
- mmu-miR-24-3p
- mmu-miR-29b-3p
- mmu-miR-324-3p
- mmu-miR-340-5p
- mmu-miR-455-3p
- mmu-miR-503-5p
- mmu-miR-541-5p
- mmu-miR-7b-5p
